Flavin Mononucleotide
Homo sapiens, Harmonizome dataset HMDB Metabolites of Enzymes

Link: http://www.hmdb.ca/metabolites/HMDB01520
Set type: metabolite
Association: protein-metabolite associations by manual literature curation
Measurement: association by literature curation

Genes (31):
ACP1, ACP2, ACP3, ACP4, ACP5, ACP6, BLVRB, DHODH, DPYD, ENPP1, ENPP3, FLAD1, HAO1, HAO2, IYD, MTRR, NDOR1, NDUFV1, NOS1, NOS2, NOS3, PNPO, POR, PPCDC, RFK,
RPS6KA4, SARDH, SC5D, SGK1, TYW1, TYW1B
